# Benign neoplasm of colon

Organism: Homo sapiens
Source: Enrichr library PheWeb 2019
Set type: genes mapped to variants associated with a trait
Resource: http://pheweb.sph.umich.edu/

Genes (37):
- ADAMTS5 (ADAM metallopeptidase with thrombospondin type 1 motif 5)
- ADCYAP1 (adenylate cyclase activating polypeptide 1)
- AKAP12 (A-kinase anchoring protein 12)
- ANKRD55 (ankyrin repeat domain 55)
- ARIH1 (ariadne RBR E3 ubiquitin protein ligase 1)
- ATG4B (autophagy related 4B cysteine peptidase)
- BHLHE41 (basic helix-loop-helix family member e41)
- CDH13 (cadherin 13)
- CDH6 (cadherin 6)
- CDX2 (caudal type homeobox 2)
- COMMD1 (copper metabolism domain containing 1)
- CRISP1 (cysteine rich secretory protein 1)
- DEFB113 (defensin beta 113)
- DNAH14 (dynein axonemal heavy chain 14)
- FKBP1C (FKBP prolyl isomerase family member 1C)
- GABRA3 (gamma-aminobutyric acid type A receptor subunit alpha3)
- GABRQ (gamma-aminobutyric acid type A receptor subunit theta)
- GINS3 (GINS complex subunit 3)
- HS3ST2 (heparan sulfate-glucosamine 3-sulfotransferase 2)
- KRT80 (keratin 80)
- LRIG2 (leucine rich repeats and immunoglobulin like domains 2)
- MED12L (mediator complex subunit 12L)
- MMUT (methylmalonyl-CoA mutase)
- MRFAP1 (Morf4 family associated protein 1)
- NRCAM (neuronal cell adhesion molecule)
- OR2T1 (olfactory receptor family 2 subfamily T member 1)
- P2RY12 (purinergic receptor P2Y12)
- RASSF8 (Ras association domain family member 8)
- SEMA3E (semaphorin 3E)
- SLC15A5 (solute carrier family 15 member 5)
- TMCC3 (transmembrane and coiled-coil domain family 3)
- TMEM144 (transmembrane protein 144)
- TMEM202 (transmembrane protein 202)
- TTLL7 (tubulin tyrosine ligase like 7)
- URAD (ureidoimidazoline (2-oxo-4-hydroxy-4-carboxy-5-) decarboxylase)
- ZDHHC11 (zDHHC palmitoyltransferase 11)
- ZDHHC11B (zDHHC palmitoyltransferase 11B (putative))
